Gene group: Adhesion G protein-coupled receptors, subfamily A (ADGRA)
Species: Homo sapiens
Database: HGNC gene groups
Identifier: HGNC group 911
Parent terms: subgroup of Adhesion G protein-coupled receptors (ADGR)

Members (3):
- ADGRA1 (adhesion G protein-coupled receptor A1)
- ADGRA2 (adhesion G protein-coupled receptor A2)
- ADGRA3 (adhesion G protein-coupled receptor A3)
